GO term: nonhomologous end joining complex
Species: Candida albicans SC5314
Database: Gene Ontology annotations
Description: A protein complex that plays a role in DNA double-strand break repair via nonhomologous end joining. Such complexes typically contain a specialized DNA ligase (e.g. Lig4 in eukaryotes) and one or more proteins that bind to DNA ends.
Identifier: GO:0070419
Synonyms: NHEJ complex; non-homologous end joining complex
Parent terms: is a intracellular protein-containing complex; is a DNA repair complex
Child terms with annotated genes: DNA ligase IV complex (1)
Aspect: cellular component
Evidence codes: IBA biological aspect of ancestor

Genes annotated directly (1):
- PSO2 (Pso2p): part of, IBA

Further genes annotated to more specific terms (1):
- LIG4 (DNA ligase (ATP))
